Organism: Homo sapiens
Source: GeneSigDB
Tissue: Breast
Study organism: Human
Platform: affy_U133A
Source paper: PMID 15574777, Table31

Genes (16):
- ADGRG6 (adhesion G protein-coupled receptor G6)
- CHPT1 (choline phosphotransferase 1)
- CTSV (cathepsin V)
- FUT8 (fucosyltransferase 8)
- HACD2 (3-hydroxyacyl-CoA dehydratase 2)
- LETMD1 (LETM1 domain containing 1)
- LPCAT1 (lysophosphatidylcholine acyltransferase 1)
- MAD2L1 (mitotic arrest deficient 2 like 1)
- MTDH (metadherin)
- PDIA4 (protein disulfide isomerase family A member 4)
- PFKP (phosphofructokinase, platelet)
- RHBDF1 (rhomboid 5 homolog 1)
- RHBDF2 (rhomboid 5 homolog 2)
- SCUBE2 (signal peptide, CUB domain and EGF like domain containing 2)
- SLC7A1 (solute carrier family 7 member 1)
- TMEM45A (transmembrane protein 45A)

Signature: Breast_Stitziel04_27genes
Table 3 Predicted membrane-associated and secreted genes in a breast cancer expression dataset (see text for details) Abbreviations: GO  Gene Ontology; MS/CYT  membrane-associated and secreted/cytoplasmic
